Disease: low molecular weight proteinuria with hypercalciuric nephrocalcinosis
Species: Xenopus laevis
Database: Alliance of Genome Resources disease annotations
Description: A Dent disease characterized by elevated levels of low molecular weight proteins in the urine, hypercalciuria, and nephrocalcinosis that has material basis in hemizygous or homozygous mutation in the CLCN5 gene on chromosome Xp11.22.
Identifier: DOID:0111815
Synonyms: low molecular weight proteinuria with hypercalciuria and nephrocalcinosis
Parent terms: is a Dent disease; is a nephrocalcinosis; is a Hypercalciuria
Evidence codes: IEA electronic annotation

Associated genes (1):
- clcn5.L (chloride channel, voltage-sensitive 5 L homeolog): implicated via orthology, IEA based on CLCN5 (Hsa)
